Cell type: Dendritic cells, Eye or Liver
Species: Homo sapiens
Database: singleCellBase
Papers: Single-cell analysis reveals new evolutionary complexity in uveal melanoma
Tissue: Eye or Liver

Markers, PMID 31980621 (4):
- C1QA (complement C1q A chain)
- CD1C (CD1c molecule)
- C1QC (complement C1q C chain)
- C1QB (complement C1q B chain)
